tight junction
Homo sapiens, Harmonizome dataset KEGG Pathways

An occluding cell-cell junction that is composed of a branching network of sealing strands that completely encircles the apical end of each cell in an epithelial sheet; the outer leaflets of the two interacting plasma membranes are seen to be tightly apposed where sealing strands are present. Each sealing strand is composed of a long row of transmembrane adhesion proteins embedded in each of the two interacting plasma membranes. (Gene Ontology, GO_0005923)

Link: http://www.genome.jp/kegg/pathway/hsa/hsa04530.html
Set type: pathway
Association: protein-pathway associations from curated pathways
Measurement: association by literature curation

Genes (131):
ACTB, ACTG1, ACTN1, ACTN2, ACTN3, ACTN4, AFDN, AKT1, AKT2, AKT3, AMOTL1, ASH1L, CASK, CDC42, CDK4, CGN, CLDN1, CLDN10, CLDN11, CLDN14, CLDN15, CLDN16, CLDN17, CLDN18, CLDN19,
CLDN2, CLDN20, CLDN22, CLDN23, CLDN3, CLDN4, CLDN5, CLDN6, CLDN7, CLDN8, CLDN9, CRB3, CSNK2A1, CSNK2A2, CSNK2B, CTNNA1, CTNNA2, CTNNA3, CTNNB1, CTTN, EPB41, EPB41L1, EPB41L2, EPB41L3, EXOC3,
EXOC4, F11R, GNAI1, GNAI2, GNAI3, HCLS1, HRAS, IGSF5, JAM2, JAM3, KRAS, LLGL1, LLGL2, MAGI1, MAGI2, MAGI3, MAP3K20, MPDZ, MRAS, MYH1, MYH10, MYH11, MYH13, MYH14, MYH15,
MYH2, MYH3, MYH4, MYH6, MYH7, MYH7B, MYH8, MYH9, MYL11, MYL12BP3, MYL2, MYL5, MYL7, MYL9, NRAS, OCLN, PALS1, PARD3, PARD6A, PARD6B, PARD6G, PATJ, PPM1J, PPP2CA, PPP2CB,
PPP2R1A, PPP2R1B, PPP2R2A, PPP2R2B, PPP2R2C, PPP2R3A, PPP2R3B, PRKCA, PRKCD, PRKCE, PRKCG, PRKCH, PRKCI, PRKCQ, PRKCZ, PTEN, PTPA, RAB13, RAB3B, RHOA, RRAS, RRAS2, SPTAN1, SRC, SYMPK,
TJAP1, TJP1, TJP2, TJP3, VAPA, YES1
